Organism: Canis lupus familiaris
Source: Gene Ontology annotations
Aspect: biological process
Evidence codes: IEA electronic annotation

Genes annotated directly (1):
- GOLPH3L (golgi phosphoprotein 3 like): involved in, IEA

GO term: protein targeting to Golgi apparatus
The process of targeting specific proteins to the Golgi apparatus. Usually requires an organelle-specific protein sequence motif or a protein modification (for example a palmitoylation).
Identifier: GO:0140450
Parent terms: is a protein targeting; is a establishment of protein localization to organelle
